Gene set: Abnormal Crypts Of Lieberkuhn Morphology MP:0000490
Species: Mus musculus
Database: Enrichr library MGI Mammalian Phenotype Level 4 2024
Set type: genes associated with a phenotype
Resource: http://www.informatics.jax.org/

Genes (38):
Apc, B3gnt6, Btnl2, Cftr, Ctsd, E2f4, Ehf, Epcam, Ephb2, Fam3d, Fem1a, Folr1, Foxl1, Il10, Il10rb, Il4ra, Muc13, Nkx2-3, Nr5a2, Nuak2, Pglyrp1, Pglyrp2, Pglyrp3, Pglyrp4, Polg,
Pot1a, Ppargc1a, Runx3, Sgo1, Slc19a1, Slc6a4, Spdef, Tcf7l2, Tert, Tff2, Trp53inp1, Ttll3, Was
